E2F8 (E2F transcription factor 8)
Homo sapiens, ChEA3 tissue library, innate immunity

Content: genes co-expressed with the factor in samples of this tissue

Co-expressed genes (300):
TTK, PLK4, FANCI, CKAP2L, ORC1, DTL, KIF11, CDK1, NUSAP1, RACGAP1, ZWINT, CCNA2, NCAPD3, SKA3, ATAD2, STIL, NUF2, NCAPD2, BUB1, CDCA3, KNL1, TPX2, NCAPG2, MCM4, KIF15,
RRM1, MKI67, UBE2C, UHRF1, RAD54B, UBE2T, FEN1, KIF2C, BRCA1, RAD54L, RFC5, CDCA5, RFWD3, BLM, MCM6, CCNE2, PRC1, POLQ, EXO1, TOP2A, HJURP, MND1, TICRR, WDHD1, SF3B3,
DSCC1, MCM10, ESCO2, ARHGAP11A, ANLN, RFC3, SHCBP1, TMPO, MCM7, KNTC1, GINS1, CIP2A, FOXM1, MAD2L1, DLGAP5, CDCA8, BUB1B, CDCA2, FANCB, TYMS, CDC6, CDC25A, PARPBP, HMMR, TUBB,
CSE1L, MCM3, KIF14, SRPK1, NCAPG, POLE2, GTSE1, POLA1, PRR11, CEP55, NDC80, CKAP2, ASPM, FAM111B, CDCA7, PBK, AURKA, WDR76, OCA2, SLFN13, BIRC5, CHAF1A, TIMELESS, KIFC1, TCF19,
TFDP1, PCNA, MELK, CENPF, SMC2, MCM8, FARSB, CCNF, RUMY2, SKA1, RUMY3, DEPDC1, RP11-540B6.2, KPNA2, ANAPC1, VRK1, TRIP13, CYB5B, USP1, DLX1, AC012501.3, AURKB, CS, SLF1, CENPA,
FANCA, SMC4, TRAIP, CCT3, MTFR2, PAICS, SIGLEC29P, RRM2, ZGRF1, SPAG5, RBBP7, NDC1, MCM2, RPL4, KIF23, RFC4, GMNN, RP11-551L14.8, DDX12P, NEK2, RECQL4, SIGLEC28P, MYBL2, CDC25C, SGO2,
UTP4, ESPL1, SPDL1, HROB, PA2G4, PRAC2, RAN, NEIL3, NUP205, RP11-22B23.2, BORA, POLE, ILF2, GMPS, CCT5, CCNB2, ONECUT2, IFITM5, CENPU, ASF1B, C5orf34, RP11-599J14.2, GCSHP5, GTSF1, PLK1,
CENPN, RP11-381E24.1, KLRC4-KLRK1, RBL1, RAD51AP1, DNA2, CENPO, PRKDC, CBX2, METAP1D, LBR, MNX1, TCL1B, CKS1B, CENPH, KIF20B, KIF4A, KIF18B, INCENP, RP11-551L14.7, NUP155, AC005682.6, RP11-325P15.1, ZNF367, CDT1,
HELLS, KAZALD1, ERLEC1P1, DIAPH3, ERCC6L, SUV39H2, TUBA1B, NKD2, DUSP5P1, HSP90AB1, RPLP0, TRDJ3, CCNB1, LDHB, TUBA8, BRI3BP, SKP2, KIF22, OIP5, RPL12P10, POC1A, LIG1, GAS2, MPHOSPH9, MTHFD1,
ACRV1, TCL1A, ADAMTS18, CCDC68, SNX18P7, USP39, RUMY4, CCT2, HEATR1, BAZ1B, NLRP6, NUP160, MYB, CCNE1, RPL6, GINS2, CCT8, MBTPS1, RP11-540B6.3, DKC1, CENPE, CENPI, UCK2, CDKN2C, KNSTRN,
DHFR, NUP153, NELFCD, VARS1, CKS2, TRDC, XRCC6, C12orf75, DDIAS, NUP37, XPO5, HAT1, GART, NOP56, DCAF12, AC004381.6, UTP20, BRIX1, CDC45, ALDH18A1, PPAT, DHFRP1, EPRS1, PPP1CC, ANP32E,
LCT, XK, CCT6A, INTS13, IPO11, CIT, NAT10, GLT1D1, FBXO43, LRPPRC, RP11-424C20.2, AK2, CTD-2318O12.1, KIF18A, HMGN2, PCLAF, UCHL5, HOXB4, RPL7, CAD, TONSL, RP11-520B13.8, MSH2, BAIAP2L1, PPIA
